microRNA set: DEFB125
Species: Homo sapiens
Database: miEAA, miRTarBase mature

microRNAs (1):
- hsa-miR-1-3p
